Transcription factor: DLX3 (distal-less homeobox 3)
Species: Homo sapiens
Database: TFLink, small- and large-scale evidence

Targets (1):
CGA
